# RAG2 (recombination activating 2) (part 2 of 6)

Organism: Homo sapiens
Source: GTRD 20.06
Method: at least one ChIP-seq meta-cluster of the factor in the promoter, -1000 to +100 bp from the transcription start site

Bound genes, continued:
CENPM, CENPN, CENPO, CENPP, CENPQ, CENPS, CENPS-CORT, CENPT, CENPU, CENPV, CENPW, CENPX, CEP104, CEP112, CEP120, CEP126, CEP128, CEP131, CEP135, CEP152, CEP162, CEP164, CEP170, CEP19, CEP20,
CEP250, CEP290, CEP295, CEP350, CEP41, CEP43, CEP44, CEP55, CEP57, CEP57L1, CEP63, CEP68, CEP70, CEP72, CEP76, CEP78, CEP83, CEP83-DT, CEP85, CEP85L, CEP89, CEP95, CEP97, CEPT1, CERCAM,
CERK, CERKL, CEROX1, CERS2, CERS4, CERS5, CERS6, CERT1, CES2, CES4A, CETN2, CETN3, CETN3-AS1, CFAP119, CFAP144, CFAP157, CFAP184, CFAP20, CFAP206, CFAP20DC, CFAP210, CFAP221, CFAP251, CFAP263, CFAP276,
CFAP298, CFAP298-TCP10L, CFAP299, CFAP36, CFAP410, CFAP418, CFAP418-AS1, CFAP43, CFAP46, CFAP52, CFAP53, CFAP54, CFAP57, CFAP58, CFAP58-DT, CFAP61, CFAP65, CFAP68, CFAP69, CFAP70, CFAP73, CFAP77, CFAP91, CFAP92, CFAP96,
CFAP97, CFAP99, CFDP1, CFL1, CFL1P1, CFL2, CFLAR, CFLAR-AS1, CGB7, CGGBP1, CGN, CGRRF1, CH25H, CHAC1, CHAF1A, CHAF1B, CHAMP1, CHCHD1, CHCHD10, CHCHD2, CHCHD2P1, CHCHD3, CHCHD4, CHCHD5, CHCHD6,
CHCHD7, CHCT1, CHD1, CHD1L, CHD2, CHD3, CHD4, CHD6, CHD7, CHD8, CHD9, CHEK1, CHEK2, CHERP, CHFR, CHGB, CHI3L2, CHIC1, CHIC2, CHID1, CHIT1, CHKA, CHKB, CHKB-CPT1B, CHKB-DT,
CHLSN, CHM, CHML, CHMP1A, CHMP1B, CHMP2A, CHMP2B, CHMP3, CHMP4A, CHMP4B, CHMP5, CHMP6, CHMP7, CHN1, CHN2, CHORDC1, CHP1, CHPF, CHPF2, CHPT1, CHRAC1, CHRDL1, CHRM3-AS2, CHRNA3, CHRNA5,
CHRNA6, CHRNB1, CHRNB2, CHRNB4, CHROMR, CHST10, CHST11, CHST12, CHST13, CHSY1, CHTF18, CHTF8, CHTOP, CHUK, CHURC1, CHURC1-FNTB, CIAO1, CIAO2A, CIAO2B, CIAO3, CIAPIN1, CIB1, CIB2, CIC, CIDEB,
CIDECP1, CIITA, CILK1, CIMAP3, CIMIP2C, CIMIP5, CIMIP6, CINP, CIP2A, CIPC, CIRBP, CIRBP-AS1, CISD1, CISD2, CISD3, CISH, CISTR, CIT, CITED2, CITED4, CIZ1, CKAP2, CKAP2-DT, CKAP2L, CKAP5,
CKB, CKLF, CKLF-CMTM1, CKMT2-AS1, CKS1B, CKS2, CLASP1, CLASP2, CLASRP, CLBA1, CLCC1, CLCF1, CLCN2, CLCN3, CLCN5, CLCN6, CLCN7, CLDN1, CLDN10, CLDN12, CLDN16, CLDN23, CLDN3, CLDN4, CLDND1,
CLDND1-AS1, CLDND2, CLEC12A, CLEC16A, CLEC2B, CLEC2L, CLEC4OP, CLGN, CLHC1, CLIC1, CLIC3, CLIC4, CLINT1, CLIP1, CLIP2, CLIP3, CLIP4, CLK1, CLK2, CLK3, CLK4, CLMN, CLN3, CLN5, CLN6,
CLN8, CLN8-AS1, CLNS1A, CLOCK, CLP1, CLPB, CLPP, CLPTM1, CLPTM1L, CLPX, CLSPN, CLSTN1, CLSTN3, CLTA, CLTB, CLTC, CLTCL1, CLUH, CLUHP3, CLYBL, CMAHP, CMAS, CMBL, CMC1, CMC2,
CMC4, CMIP, CMPK1, CMPK2, CMTM2, CMTM3, CMTM4, CMTM6, CMTM7, CMTM8, CMTR1, CMTR2, CNBD2, CNBP, CNDP2, CNEP1R1, CNGA1, CNGA4, CNIH1, CNIH2, CNIH3, CNIH3-AS2, CNIH4, CNKSR2, CNKSR3,
CNN2, CNN3, CNNM2, CNNM3, CNNM4, CNOT1, CNOT10, CNOT12, CNOT2, CNOT3, CNOT4, CNOT6, CNOT6L, CNOT7, CNOT8, CNOT9, CNP, CNPPD1, CNPY1, CNPY2, CNPY3, CNPY4, CNST, CNTD1, CNTLN,
CNTN2, CNTNAP2, CNTRL, CNTROB, COA1, COA3, COA4, COA5, COA6, COA6-AS1, COA7, COA8, COASY, COBL, COBLL1, COCH, COG1, COG2, COG3, COG4, COG5, COG6, COG7, COIL, COL11A2,
COL14A1, COL16A1, COL19A1, COL1A1, COL1A2, COL24A1, COL27A1, COL5A1, COL6A1, COL6A2, COL6A4P1, COL9A2, COLGALT1, COMMD1, COMMD10, COMMD2, COMMD3, COMMD3-BMI1, COMMD4, COMMD5, COMMD6, COMMD7, COMMD9, COMT, COMTD1,
COP1, COPA, COPB1, COPB2, COPB2-DT, COPE, COPG1, COPG2, COPRS, COPS2, COPS3, COPS4, COPS5, COPS6, COPS7A, COPS7B, COPS8, COPS8-DT, COPS9, COPZ1, COPZ2, COQ10A, COQ10B, COQ2, COQ4,
COQ5, COQ6, COQ7, COQ7-DT, COQ8A, COQ8B, COQ9, CORIN, CORO1A, CORO1B, CORO1C, CORO2A, CORO6, CORO7, CORO7-PAM16, COSMOC, COTL1, COX10, COX10-DT, COX11, COX14, COX15, COX16, COX17, COX18,
COX19, COX20, COX4I1, COX5A, COX5B, COX6A1, COX6B1, COX6B2, COX6C, COX7A2, COX7A2L, COX7B, COX7C, COX8A, COXFA4, COXFA4L2, COXFA4L3, CPAP, CPB2-AS1, CPD, CPE, CPEB2, CPEB2-DT, CPEB3, CPEB4,
CPED1, CPLANE1, CPLANE2, CPLX1, CPLX2, CPLX3, CPNE1, CPNE2, CPNE3, CPNE5, CPNE7, CPNE8, CPOX, CPPED1, CPQ, CPS1, CPSF1, CPSF2, CPSF3, CPSF4, CPSF6, CPSF7, CPT1A, CPT2, CPTP,
CPVL, CPXM1, CR1, CR1L, CR2, CR559946.1, CRABP2, CRACD, CRACDL, CRACR2A, CRADD, CRAMP1, CRAT, CRB1, CRBN, CRCP, CREB1, CREB3, CREB3L2, CREB3L4, CREBBP, CREBL2, CREBRF, CREBZF, CREG1,
CREG2, CRELD1, CRELD2, CREM, CRHR2, CRIM1, CRIM1-DT, CRIP1, CRIP2, CRIP3, CRIPT, CRISPLD1, CRISPLD2, CRK, CRKL, CRLF1, CRLF3, CRLS1, CRNKL1, CROCC, CROCCP2, CROCCP3, CROT, CRPPA, CRTAP,
CRTC1, CRTC2, CRTC3, CRTC3-AS1, CRY1, CRY2, CRYBB2P1, CRYBG1, CRYBG2, CRYBG3, CRYGD, CRYGN, CRYL1, CRYM, CRYZ, CRYZL1, CS, CSAD, CSDE1, CSE1L, CSE1L-DT, CSF2RA, CSGALNACT1, CSGALNACT2, CSGALNACT2-DT,
CSK, CSKMT, CSNK1A1, CSNK1D, CSNK1E, CSNK1G1, CSNK1G2, CSNK1G3, CSNK2A1, CSNK2A2, CSNK2B, CSPP1, CSRNP2, CSRP1, CSRP1-AS1, CSRP2, CST3, CST7, CSTB, CSTF1, CSTF2, CSTF2T, CSTF3, CSTF3-DT, CSTPP1,
CT62, CT66, CT75, CTBP1, CTBP1-DT, CTBP2, CTBS, CTC1, CTCF, CTDNEP1, CTDP1, CTDP1-DT, CTDSP1, CTDSP2, CTDSPL, CTDSPL2, CTH, CTHRC1, CTIF, CTNNA1, CTNNA1-AS1, CTNNAL1, CTNNB1, CTNNBIP1, CTNNBL1,
CTNS, CTPS1, CTPS2, CTR9, CTSA, CTSB, CTSC, CTSD, CTSF, CTSH, CTSL, CTSO, CTSS, CTSV, CTSZ, CTTN, CTTNBP2NL, CTU1, CTU2, CTXN1, CUEDC1, CUEDC2, CUL1, CUL2, CUL3,
CUL4A, CUL4B, CUL5, CUL7, CUL9, CUTA, CUTC, CUX1, CWC15, CWC22, CWC25, CWC27, CWF19L1, CWF19L2, CXADR, CXCL1, CXCL16, CXCL2, CXCL3, CXCL6, CXCR3, CXCR4, CXorf38, CXorf58, CXorf65,
CXXC1, CXXC4-AS1, CXXC5, CXXC5-AS1, CYB561, CYB561A3, CYB561D1, CYB561D2, CYB5A, CYB5B, CYB5D1, CYB5D2, CYB5R1, CYB5R3, CYB5R5, CYBA, CYBC1, CYBRD1, CYC1, CYCS, CYFIP1, CYFIP2, CYLD, CYP11A1, CYP1B1,
CYP1B1-AS1, CYP20A1, CYP26B1, CYP27B1, CYP2E1, CYP2J2, CYP2R1, CYP2U1, CYP2U1-AS1, CYP39A1, CYP46A1, CYP4F36P, CYP4V2, CYP51A1, CYP51A1-AS1, CYREN, CYRIB, CYSLTR2, CYSRT1, CYSTM1, CYTH1, CYTH2, CYTH3, CYTH4, CYTL1,
CYYR1, CZIB, CZIB-DT, D2HGDH, DAAM1, DAB1, DAB2, DAB2IP, DACH1, DACH2, DACT1, DACT3, DACT3-AS1, DAD1, DAG1, DAGLA, DAGLB, DALRD3, DANCR, DAND5, DANT2, DAP, DAP-DT, DAP3, DAPK1,
DAPK2, DAPK3, DAPL1, DARS1, DARS1-AS1, DARS2, DAXX, DAZAP1, DAZAP2, DBF4, DBF4B, DBI, DBIL5P, DBN1, DBNDD1, DBNDD2, DBNL, DBP, DBR1, DBT, DCAF1, DCAF11, DCAF12, DCAF13, DCAF15,
DCAF16, DCAF17, DCAF4, DCAF5, DCAF6, DCAF7, DCAF8, DCAKD, DCBLD1, DCBLD2, DCDC1, DCHS1, DCK, DCLK3, DCLRE1A, DCLRE1B, DCLRE1C, DCP1A, DCP1B, DCP2, DCPH1, DCPS, DCTD, DCTN1, DCTN2,
DCTN3, DCTN4, DCTN5, DCTN6, DCTN6-DT, DCTPP1, DCUN1D1, DCUN1D2, DCUN1D3, DCUN1D4, DCUN1D5, DCXR, DCXR-DT, DDA1, DDAH2, DDB1, DDB2, DDHD1, DDHD1-DT, DDHD2, DDI2, DDIAS, DDIT3, DDIT4, DDIT4L,
DDN, DDOST, DDR1, DDRGK1, DDX1, DDX10, DDX11, DDX11-AS1, DDX11L10, DDX17, DDX18, DDX19A, DDX19A-DT, DDX19B, DDX23, DDX24, DDX25, DDX27, DDX31, DDX39A, DDX39B, DDX39B-AS1, DDX3X, DDX41, DDX42,
DDX46, DDX47, DDX49, DDX5, DDX50, DDX51, DDX52, DDX54, DDX55, DDX56, DDX59, DDX59-AS1, DDX6, DDX60, DDX60L, DEAF1, DECR1, DECR2, DEDD, DEDD2, DEF6, DEF8, DEGS1, DEK, DELE1,
DEMA1, DENND10, DENND11, DENND1A, DENND1B, DENND1C, DENND2B, DENND2C, DENND2D, DENND3, DENND3-AS1, DENND4A, DENND4B, DENND4C, DENND5A, DENND5B, DENND5B-AS1, DENND6A, DENND6A-DT, DENND6B, DENR, DEPDC1, DEPDC1-AS1, DEPDC1B, DEPDC4,
DEPDC5, DEPDC7, DEPTOR, DERA, DERL1, DERL2, DERL3, DESI1, DESI2, DET1, DEXI, DFFA, DFFB, DGAT1, DGAT2, DGAT2-DT, DGCR2, DGCR6L, DGCR8, DGKA, DGKD, DGKE, DGKG, DGKH, DGKQ,
DGKZ, DGLUCY, DGUOK, DHCR24, DHCR7, DHCR7-DT, DHDDS, DHDH, DHFR, DHFR2, DHH-AS1, DHODH, DHPS, DHRS1, DHRS11, DHRS12, DHRS13, DHRS3, DHRS4, DHRS4-AS1, DHRS4L1, DHRS4L2, DHRS7, DHRS7B, DHTKD1,
DHX15, DHX16, DHX29, DHX30, DHX32, DHX33, DHX34, DHX35, DHX36, DHX37, DHX38, DHX57, DHX58, DHX8, DHX9, DIABLO, DIAPH1, DIAPH1-AS1, DIAPH2, DICER1, DICER1-AS1, DIDO1, DIMT1, DIP2A, DIP2B,
DIPK1A, DIPK1B, DIPK2A, DIRAS2, DIRC3, DIS3, DIS3L, DIS3L-AS1, DIS3L2, DISC1, DISP2, DISP3, DIXDC1, DKC1, DKFZP434A062, DKK1, DKK2, DLAT, DLC1, DLD, DLEU2, DLG1, DLG1-AS1, DLG2, DLG3,
DLG4, DLG5, DLGAP4, DLGAP4-AS1, DLGAP5, DLK2, DLL1, DLL4, DLST, DLX1, DLX2, DLX2-DT, DLX4, DMAC2, DMAC2L, DMAP1, DMC1, DMD, DMGDH, DMPK, DMRTA2, DMTF1, DMTF1-AS1, DMWD, DMXL1,
DMXL2, DNA2, DNAAF1, DNAAF10, DNAAF11, DNAAF19, DNAAF3, DNAAF4, DNAAF4-CCPG1, DNAAF5, DNAAF6, DNAAF8, DNAAF9, DNAH1, DNAH10, DNAH14, DNAH2, DNAH3, DNAH6, DNAH7, DNAI1, DNAI3, DNAI4, DNAI7, DNAJA1,
DNAJA2, DNAJA2-DT, DNAJA3, DNAJA4, DNAJA4-DT, DNAJB1, DNAJB11, DNAJB12, DNAJB13, DNAJB14, DNAJB2, DNAJB4, DNAJB5, DNAJB5-DT, DNAJB6, DNAJB9, DNAJC1, DNAJC10, DNAJC11, DNAJC12, DNAJC13, DNAJC14, DNAJC16, DNAJC17, DNAJC18,
DNAJC19, DNAJC2, DNAJC21, DNAJC24, DNAJC25, DNAJC25-GNG10, DNAJC27, DNAJC27-AS1, DNAJC28, DNAJC3, DNAJC3-DT, DNAJC30, DNAJC4, DNAJC5, DNAJC6, DNAJC7, DNAJC8, DNAL1, DNAL4, DNASE1, DNASE1L1, DNASE2, DNLZ, DNM1, DNM1L,
DNM1P46, DNM2, DNM3, DNMBP, DNMT1, DNMT3A, DNMT3B, DNPEP, DNPEP-AS1, DNPH1, DNTT, DNTTIP1, DNTTIP2, DOC2A, DOCK1, DOCK10, DOCK3, DOCK4, DOCK5, DOCK7, DOCK7-DT, DOCK8, DOCK9, DOHH, DOK1,
DOK2, DOK4, DOLK, DOLPP1, DONSON, DOP1A, DOP1B, DORIP1, DOT1L, DPAGT1, DPCD, DPEP1, DPF1, DPF2, DPF3, DPH1, DPH2, DPH3, DPH5, DPH5-DT, DPH6, DPH6-DT, DPH7, DPM1, DPM2,
DPM3, DPP10, DPP10-AS1, DPP3, DPP7, DPP8, DPP9, DPPA4, DPY19L1, DPY19L2, DPY19L2P2, DPY19L2P3, DPY19L3, DPY19L3-DT, DPY19L4, DPY30, DPYD, DPYSL2, DPYSL3, DR1, DRAM1, DRAM2, DRAP1, DRC10, DRC12,
DRC2, DRC3, DRC4, DRC5, DRC7, DRC8, DRC9, DRD1, DRG1, DRG2, DROSHA, DRP2, DSCAML1, DSCC1, DSE, DSEL-AS1, DSG2, DSN1, DSP, DSP-AS1, DST, DSTN, DSTYK, DTD1, DTD2,
DTL, DTNB, DTNBP1, DTWD1, DTWD2, DTX1, DTX2, DTX2P1-UPK3BP1-PMS2P11, DTX3, DTX3L, DTX4, DTYMK, DUBR, DUS1L, DUS2, DUS3L, DUS4L, DUSP1, DUSP10, DUSP11, DUSP12, DUSP13B, DUSP14, DUSP16, DUSP18,
DUSP19, DUSP2, DUSP22, DUSP23, DUSP28, DUSP3, DUSP4, DUSP5, DUSP6, DUSP7, DUSP8, DUT, DUT-AS1, DVL1, DVL2, DVL3, DXO, DYDC1, DYDC2, DYM, DYM-AS1, DYNC1H1, DYNC1I1, DYNC1I2, DYNC1LI1,
DYNC1LI2, DYNC1LI2-DT, DYNC2H1, DYNC2I1, DYNC2I2, DYNC2LI1, DYNLL1, DYNLL2-DT, DYNLRB1, DYNLRB2, DYNLT1, DYNLT2, DYNLT2B, DYNLT3, DYNLT4, DYNLT5, DYRK1A, DYRK1B, DYRK2, DYRK3, DYRK3-AS1, DYRK4, DZANK1, DZIP3, E2F2,
E2F3, E2F4, E2F5, E2F6, E2F7, E2F8, E4F1, EAF1, EAF2, EAPP, EARS2, EBAG9, EBF1, EBF3, EBLN3P, EBNA1BP2, EBP, EBPL, ECD, ECE1, ECE2, ECH1, ECHDC1, ECHDC2, ECHDC3,
ECI1, ECI2, ECI2-DT, ECPAS, ECRG4, ECSIT, ECT2, EDARADD, EDC3, EDC4, EDEM1, EDEM2, EDEM3, EDF1, EDN1, EDRF1, EDRF1-DT, EEA1, EED, EEF1A1, EEF1A1P23, EEF1AKMT1, EEF1AKMT2, EEF1AKMT3, EEF1B2,
EEF1D, EEF1E1, EEF1G, EEF2, EEF2K, EEF2KMT, EEFSEC, EEIG1, EEIG2, EEPD1, EFCAB10, EFCAB11, EFCAB12, EFCAB14, EFCAB5, EFCAB6, EFCAB6-DT, EFCAB7, EFCC1, EFEMP2, EFHB, EFHC1, EFHC2, EFHD1, EFHD2,
EFL1, EFNA1, EFNA3, EFNA4, EFNA4-EFNA3, EFNA5, EFNB1, EFNB2, EFNB3, EFR3A, EFTUD2, EGLN1, EGLN2, EGLN3, EGR1, EGR2, EGR4, EHBP1, EHBP1L1, EHD1, EHD2, EHD3, EHD4, EHHADH, EHMT1,
EHMT2, EI24, EID1, EID2B, EID3, EIF1, EIF1AD, EIF1AX, EIF1B, EIF2A, EIF2AK1, EIF2AK3, EIF2AK3-DT, EIF2AK4, EIF2B1, EIF2B2, EIF2B3, EIF2B4, EIF2B5, EIF2D, EIF2S1, EIF2S2, EIF2S3, EIF3B, EIF3D,
EIF3E, EIF3F, EIF3G, EIF3H, EIF3I, EIF3J, EIF3J-DT, EIF3K, EIF3L, EIF3M, EIF4A1, EIF4A2, EIF4A3, EIF4B, EIF4E, EIF4E1B, EIF4E2, EIF4E3, EIF4EBP2, EIF4EBP3, EIF4ENIF1, EIF4G1, EIF4G2, EIF4G3, EIF4H,
EIF5, EIF5A, EIF5A2, EIF5B, EIF6, EIPR1, ELAC1, ELAC2, ELAPOR1, ELAPOR2, ELAVL1, ELF1, ELF2, ELF4, ELFN2, ELK1, ELK3, ELK4, ELL, ELL2, ELL3, ELMO1, ELMO2, ELMOD2, ELMOD3,
ELOA, ELOA-AS1, ELOB, ELOC, ELOF1, ELOVL1, ELOVL2, ELOVL2-AS1, ELOVL3, ELOVL4, ELOVL6, ELOVL7, ELP1, ELP2, ELP3, ELP4, ELP5, ELP6, EMBP1, EMC1, EMC1-AS1, EMC10, EMC2, EMC3, EMC4,
EMC6, EMC7, EMC8, EMC9, EMD, EME1, EME2, EMG1, EMG1-1, EMID1, EMILIN2, EML2, EML2-AS1, EML3, EML4, EML5, EML6, EMP1, EMP3, EMSY, EMSY-DT, EMX1, ENAH, ENC1, ENDOD1,
ENDOG, ENDOU, ENDOV, ENG, ENGASE, ENHO, ENKD1, ENKUR, ENO1, ENO1-AS1, ENO2, ENO3, ENO4, ENOPH1, ENOSF1, ENOX1, ENOX2, ENPP2, ENPP3, ENPP4, ENPP5, ENSA, ENSG00000004866, ENSG00000063587, ENSG00000064489,
ENSG00000100101, ENSG00000103472, ENSG00000105793, ENSG00000105889, ENSG00000106540, ENSG00000111671, ENSG00000111780, ENSG00000111850, ENSG00000112541, ENSG00000115239, ENSG00000116957, ENSG00000118976, ENSG00000119812, ENSG00000120709, ENSG00000122043, ENSG00000124224, ENSG00000124593, ENSG00000130703, ENSG00000133961, ENSG00000137843, ENSG00000139323, ENSG00000140650, ENSG00000141858, ENSG00000141979, ENSG00000142539,
ENSG00000144455, ENSG00000144785, ENSG00000145075, ENSG00000145391, ENSG00000145979, ENSG00000148362, ENSG00000151067, ENSG00000151327, ENSG00000152926, ENSG00000154874, ENSG00000156273, ENSG00000158169, ENSG00000158747, ENSG00000159216, ENSG00000159239, ENSG00000159712, ENSG00000163156, ENSG00000163602, ENSG00000164053, ENSG00000165121, ENSG00000166272, ENSG00000166848, ENSG00000167774, ENSG00000167807, ENSG00000168852,
ENSG00000169084, ENSG00000169093, ENSG00000170089, ENSG00000170919, ENSG00000171570, ENSG00000172014, ENSG00000173366, ENSG00000174028, ENSG00000174840, ENSG00000176124, ENSG00000176222, ENSG00000176659, ENSG00000176700, ENSG00000176882, ENSG00000176912, ENSG00000176998, ENSG00000177337, ENSG00000177738, ENSG00000178636, ENSG00000178882, ENSG00000179082, ENSG00000180385, ENSG00000180867, ENSG00000181135, ENSG00000181222,
ENSG00000182057, ENSG00000182257, ENSG00000182621, ENSG00000183308, ENSG00000184220, ENSG00000184414, ENSG00000186047, ENSG00000186184, ENSG00000186301, ENSG00000186369, ENSG00000186448, ENSG00000186854, ENSG00000188002, ENSG00000188086, ENSG00000188185, ENSG00000188223, ENSG00000196096, ENSG00000196295, ENSG00000196605, ENSG00000196741, ENSG00000196826, ENSG00000196951, ENSG00000197099, ENSG00000197182, ENSG00000197536,
ENSG00000197912, ENSG00000197943, ENSG00000198948, ENSG00000200084, ENSG00000200243, ENSG00000202360, ENSG00000203321, ENSG00000203414, ENSG00000203441, ENSG00000203497, ENSG00000203546, ENSG00000203706, ENSG00000203709, ENSG00000203761, ENSG00000203804, ENSG00000204055, ENSG00000204060, ENSG00000204121, ENSG00000204685, ENSG00000204791, ENSG00000205018, ENSG00000205361, ENSG00000205464, ENSG00000205534, ENSG00000205622,
ENSG00000205716, ENSG00000205794, ENSG00000206120, ENSG00000206417, ENSG00000206549, ENSG00000206828, ENSG00000211829, ENSG00000212127, ENSG00000212978, ENSG00000213160, ENSG00000213204, ENSG00000213297, ENSG00000213888, ENSG00000213904, ENSG00000213999, ENSG00000214077, ENSG00000214106, ENSG00000214145, ENSG00000214189, ENSG00000214265, ENSG00000214347, ENSG00000214439, ENSG00000214646, ENSG00000214826, ENSG00000214975,
ENSG00000214999, ENSG00000215067, ENSG00000215154, ENSG00000215158, ENSG00000215237, ENSG00000215440, ENSG00000215447, ENSG00000215464, ENSG00000215790, ENSG00000215838, ENSG00000215878, ENSG00000216331, ENSG00000216775, ENSG00000217643, ENSG00000217801, ENSG00000217862, ENSG00000218018, ENSG00000218502, ENSG00000219682, ENSG00000220412, ENSG00000220804, ENSG00000221514, ENSG00000221990, ENSG00000223282, ENSG00000223398,
ENSG00000223401, ENSG00000223473, ENSG00000223475, ENSG00000223478, ENSG00000223503, ENSG00000223508, ENSG00000223509, ENSG00000223546, ENSG00000223635, ENSG00000223653, ENSG00000223669, ENSG00000223725, ENSG00000223734, ENSG00000223745, ENSG00000223768, ENSG00000223797, ENSG00000223799, ENSG00000223804, ENSG00000223935, ENSG00000224032, ENSG00000224043, ENSG00000224063, ENSG00000224086, ENSG00000224157, ENSG00000224187,
ENSG00000224311, ENSG00000224358, ENSG00000224418, ENSG00000224441, ENSG00000224467, ENSG00000224505, ENSG00000224614, ENSG00000224616, ENSG00000224647, ENSG00000224680, ENSG00000224786, ENSG00000224886, ENSG00000224897, ENSG00000224988, ENSG00000225039, ENSG00000225138, ENSG00000225173, ENSG00000225205, ENSG00000225264, ENSG00000225398, ENSG00000225407, ENSG00000225422, ENSG00000225446, ENSG00000225506, ENSG00000225511,
ENSG00000225513, ENSG00000225632, ENSG00000225639, ENSG00000225650, ENSG00000225675, ENSG00000225720, ENSG00000225727, ENSG00000225806, ENSG00000225850, ENSG00000225880, ENSG00000225914, ENSG00000225938, ENSG00000225969, ENSG00000225975, ENSG00000225979, ENSG00000225981, ENSG00000226007, ENSG00000226054, ENSG00000226067, ENSG00000226074, ENSG00000226085, ENSG00000226200, ENSG00000226212, ENSG00000226314, ENSG00000226355,
ENSG00000226386, ENSG00000226419, ENSG00000226435, ENSG00000226445, ENSG00000226465, ENSG00000226644, ENSG00000226659, ENSG00000226683, ENSG00000226756, ENSG00000226803, ENSG00000226853, ENSG00000226856, ENSG00000226864, ENSG00000226912, ENSG00000226954, ENSG00000226987, ENSG00000227014, ENSG00000227036, ENSG00000227110, ENSG00000227201, ENSG00000227262, ENSG00000227295, ENSG00000227398, ENSG00000227438, ENSG00000227486,
ENSG00000227492, ENSG00000227508, ENSG00000227540, ENSG00000227543, ENSG00000227671, ENSG00000227755, ENSG00000227775, ENSG00000227799, ENSG00000227910, ENSG00000227946, ENSG00000227953, ENSG00000228015, ENSG00000228043, ENSG00000228065, ENSG00000228144, ENSG00000228175, ENSG00000228201, ENSG00000228265, ENSG00000228274, ENSG00000228275, ENSG00000228288, ENSG00000228293, ENSG00000228323, ENSG00000228327, ENSG00000228340,
ENSG00000228393, ENSG00000228404, ENSG00000228432, ENSG00000228485, ENSG00000228506, ENSG00000228616, ENSG00000228624, ENSG00000228702, ENSG00000228737, ENSG00000228782, ENSG00000228801, ENSG00000228839, ENSG00000228903, ENSG00000228956, ENSG00000229068, ENSG00000229106, ENSG00000229204, ENSG00000229228, ENSG00000229291, ENSG00000229388, ENSG00000229462, ENSG00000229498, ENSG00000229539, ENSG00000229582, ENSG00000229666,
ENSG00000229715, ENSG00000229766, ENSG00000229782, ENSG00000229862, ENSG00000229927, ENSG00000229931, ENSG00000229947, ENSG00000229970, ENSG00000229989, ENSG00000230039, ENSG00000230084, ENSG00000230091, ENSG00000230104, ENSG00000230124, ENSG00000230138, ENSG00000230155, ENSG00000230185, ENSG00000230216, ENSG00000230310, ENSG00000230337, ENSG00000230415, ENSG00000230521, ENSG00000230526, ENSG00000230530, ENSG00000230555,
ENSG00000230612, ENSG00000230641, ENSG00000230658, ENSG00000230690, ENSG00000230695, ENSG00000230731, ENSG00000230866, ENSG00000230910, ENSG00000230955, ENSG00000230992, ENSG00000231154, ENSG00000231160, ENSG00000231187, ENSG00000231188, ENSG00000231294, ENSG00000231304, ENSG00000231424, ENSG00000231441, ENSG00000231467, ENSG00000231503, ENSG00000231547, ENSG00000231566, ENSG00000231584, ENSG00000231728, ENSG00000231770,
ENSG00000231793, ENSG00000231802, ENSG00000231808, ENSG00000231840, ENSG00000231856, ENSG00000231881, ENSG00000231909, ENSG00000232065, ENSG00000232098, ENSG00000232104, ENSG00000232202, ENSG00000232298, ENSG00000232412, ENSG00000232480, ENSG00000232504, ENSG00000232599, ENSG00000232909, ENSG00000232912, ENSG00000233008, ENSG00000233058, ENSG00000233108, ENSG00000233170, ENSG00000233203, ENSG00000233225, ENSG00000233246,
ENSG00000233255, ENSG00000233259, ENSG00000233396, ENSG00000233483, ENSG00000233509, ENSG00000233529, ENSG00000233547, ENSG00000233639, ENSG00000233672, ENSG00000233673, ENSG00000233723, ENSG00000233730, ENSG00000233797, ENSG00000233806, ENSG00000233825, ENSG00000233836, ENSG00000233850, ENSG00000233871, ENSG00000233937, ENSG00000233975, ENSG00000234026, ENSG00000234062, ENSG00000234076, ENSG00000234142, ENSG00000234174,
ENSG00000234233, ENSG00000234336, ENSG00000234350, ENSG00000234494, ENSG00000234509, ENSG00000234571, ENSG00000234636, ENSG00000234663, ENSG00000234685, ENSG00000234688, ENSG00000234699, ENSG00000234773, ENSG00000234775, ENSG00000234816, ENSG00000234832, ENSG00000235021, ENSG00000235042, ENSG00000235058, ENSG00000235151, ENSG00000235159, ENSG00000235181, ENSG00000235189, ENSG00000235214, ENSG00000235280, ENSG00000235354,
ENSG00000235513, ENSG00000235636, ENSG00000235785, ENSG00000235790, ENSG00000235910, ENSG00000235944, ENSG00000236008, ENSG00000236021, ENSG00000236153, ENSG00000236200, ENSG00000236255, ENSG00000236269, ENSG00000236514, ENSG00000236519, ENSG00000236617, ENSG00000236677, ENSG00000236790, ENSG00000236869, ENSG00000236894, ENSG00000237004, ENSG00000237021, ENSG00000237054, ENSG00000237139, ENSG00000237276, ENSG00000237298,
ENSG00000237301, ENSG00000237436, ENSG00000237499, ENSG00000237606, ENSG00000237637, ENSG00000237753, ENSG00000237786, ENSG00000237854, ENSG00000237879, ENSG00000237945, ENSG00000237955, ENSG00000237980, ENSG00000238021, ENSG00000238045, ENSG00000238048, ENSG00000238058, ENSG00000238123, ENSG00000238132, ENSG00000238164, ENSG00000238166, ENSG00000238279, ENSG00000238287, ENSG00000238290, ENSG00000239445, ENSG00000239453,
ENSG00000239500, ENSG00000239523, ENSG00000239539, ENSG00000239569, ENSG00000239828, ENSG00000239899, ENSG00000239911, ENSG00000239944, ENSG00000239969, ENSG00000239985, ENSG00000240050, ENSG00000240063, ENSG00000240216, ENSG00000240524, ENSG00000240790, ENSG00000240875, ENSG00000241622, ENSG00000241641, ENSG00000241990, ENSG00000242073, ENSG00000242242, ENSG00000242337, ENSG00000242387, ENSG00000242759, ENSG00000243024,
ENSG00000243300, ENSG00000243479, ENSG00000243501, ENSG00000243766, ENSG00000244036, ENSG00000244153, ENSG00000244239, ENSG00000244265, ENSG00000244273, ENSG00000244301, ENSG00000244513, ENSG00000244560, ENSG00000244573, ENSG00000244627, ENSG00000244668, ENSG00000244879, ENSG00000245059, ENSG00000245112, ENSG00000245281, ENSG00000245322, ENSG00000245330, ENSG00000245468, ENSG00000245526, ENSG00000245552, ENSG00000245662,
ENSG00000245694, ENSG00000245750, ENSG00000245768, ENSG00000245904, ENSG00000245910, ENSG00000245958, ENSG00000246095, ENSG00000246250, ENSG00000246263, ENSG00000246323, ENSG00000246596, ENSG00000246627, ENSG00000246877, ENSG00000246889, ENSG00000246982, ENSG00000247049, ENSG00000247199, ENSG00000247317, ENSG00000247324, ENSG00000247373, ENSG00000247699, ENSG00000247735, ENSG00000248092, ENSG00000248101, ENSG00000248121,
ENSG00000248126, ENSG00000248161, ENSG00000248334, ENSG00000248503, ENSG00000248668, ENSG00000248693, ENSG00000248884, ENSG00000248925, ENSG00000248993, ENSG00000249085, ENSG00000249141, ENSG00000249209, ENSG00000249240, ENSG00000249249, ENSG00000249359, ENSG00000249494, ENSG00000249572, ENSG00000249599, ENSG00000249650, ENSG00000249673, ENSG00000249679, ENSG00000249738, ENSG00000249741, ENSG00000249755, ENSG00000249773,
ENSG00000249846, ENSG00000249898, ENSG00000250061, ENSG00000250159, ENSG00000250222, ENSG00000250264, ENSG00000250299, ENSG00000250309, ENSG00000250339, ENSG00000250400, ENSG00000250496, ENSG00000250600, ENSG00000250622, ENSG00000250634, ENSG00000250644, ENSG00000250654, ENSG00000250692, ENSG00000250767, ENSG00000250770, ENSG00000250938, ENSG00000251015, ENSG00000251079, ENSG00000251131, ENSG00000251151, ENSG00000251161,
ENSG00000251209, ENSG00000251273, ENSG00000251279, ENSG00000251298, ENSG00000251322, ENSG00000251396, ENSG00000251405, ENSG00000251445, ENSG00000251508, ENSG00000251526, ENSG00000251535, ENSG00000251537, ENSG00000251569, ENSG00000251604, ENSG00000252139, ENSG00000252211, ENSG00000253133, ENSG00000253172, ENSG00000253234, ENSG00000253320, ENSG00000253390, ENSG00000253395, ENSG00000253477, ENSG00000253549, ENSG00000253582,
ENSG00000253603, ENSG00000253618, ENSG00000253633, ENSG00000253653, ENSG00000253669, ENSG00000253695, ENSG00000253720, ENSG00000253865, ENSG00000253882, ENSG00000253893, ENSG00000253917, ENSG00000254010, ENSG00000254027, ENSG00000254271, ENSG00000254286, ENSG00000254314, ENSG00000254333, ENSG00000254363, ENSG00000254427, ENSG00000254454, ENSG00000254481, ENSG00000254483, ENSG00000254518, ENSG00000254610, ENSG00000254635,
ENSG00000254678, ENSG00000254692, ENSG00000254699, ENSG00000254732, ENSG00000254762, ENSG00000254779, ENSG00000254791, ENSG00000254854, ENSG00000254860, ENSG00000254887, ENSG00000254929, ENSG00000254966, ENSG00000255045, ENSG00000255052, ENSG00000255054, ENSG00000255073, ENSG00000255104, ENSG00000255121, ENSG00000255136, ENSG00000255139, ENSG00000255145, ENSG00000255198, ENSG00000255234, ENSG00000255236, ENSG00000255254,
ENSG00000255267, ENSG00000255292, ENSG00000255326, ENSG00000255339, ENSG00000255401, ENSG00000255432, ENSG00000255439, ENSG00000255507, ENSG00000255508, ENSG00000255513, ENSG00000255517, ENSG00000255518, ENSG00000255568, ENSG00000255642, ENSG00000255790, ENSG00000255835, ENSG00000255864, ENSG00000255872, ENSG00000255921, ENSG00000255966, ENSG00000255992, ENSG00000256007, ENSG00000256028, ENSG00000256030, ENSG00000256073,
ENSG00000256077, ENSG00000256100, ENSG00000256206, ENSG00000256248, ENSG00000256377, ENSG00000256379, ENSG00000256407, ENSG00000256500, ENSG00000256514, ENSG00000256566, ENSG00000256591, ENSG00000256594, ENSG00000256632, ENSG00000256646, ENSG00000256742, ENSG00000256825, ENSG00000256827, ENSG00000256861, ENSG00000256950, ENSG00000256966, ENSG00000257052, ENSG00000257135, ENSG00000257155, ENSG00000257221, ENSG00000257252
